calcitonin family receptor signaling pathway
Rattus norvegicus, Gene Ontology annotations

A G protein-coupled receptor signaling pathway initiated by an extracellular member of the calcitonin family (e.g. adrenomedullin, adrenomedullin 2 (intermedin), amylin, calcitonin and calcitonin gene-related peptides (CGRPs)) binding to its receptor on the surface of a target cell, and ending with the regulation of a downstream cellular process.

Identifier: GO:0097646
Synonyms: calcitonin family receptor signalling pathway
Parent terms: is a G protein-coupled receptor signaling pathway
Child terms with annotated genes: amylin receptor signaling pathway (6); calcitonin gene-related peptide receptor signaling pathway (6); adrenomedullin receptor signaling pathway (5)
Aspect: biological process
Evidence codes: IEA electronic annotation; ISO sequence orthology

Genes annotated directly (2):
- Calca (calcitonin-related polypeptide alpha): involved in, IEA; ISO
- Calcr (calcitonin receptor): involved in, ISO

Further genes annotated to more specific terms (9):
- Calcb (calcitonin-related polypeptide, beta)
- Adm2 (adrenomedullin 2)
- Ramp2 (receptor activity modifying protein 2)
- Scn11a (sodium voltage-gated channel alpha subunit 11)
- Adm (adrenomedullin)
- Ramp1 (receptor activity modifying protein 1)
- Calcrl (calcitonin receptor like receptor)
- Ramp3 (receptor activity modifying protein 3)
- Iapp (islet amyloid polypeptide)
